Set: MP_ABNORMAL_OCULAR_SURFACE_MORPHOLOGY
Species: Mus musculus
Database: MSigDB 2026.2.Mm, Mammalian Phenotype Ontology
Description: any structural anomaly of the integrated unit (of the eye) that consists of the conjunctiva, the corneal surface, and the ocular mucosal adnexa including the lid margins and the meibomian gland openings, the lacrimal glands and the lacrimal drainage system, all which are critical to maintain ocular surface integrity and provide protection from external antigens and pathogenic microorganisms
Exact source: MP:0013754

Members (67):
Abcb5, Ace2, Adam17, Adcyap1, Aldh1a3, Aqp5, Arsb, Ash1l, Awat1, Awat2, Bmal1, Bnc1, Ccr7, Cd36, Cftr, Chuk, Col18a1, Col8a2, Ctnnb1, Dkk2, Dstn, E2f1, Eda, Far2, Fas,
Fgf10, Fgfr2, Fign, Foxc1, Foxe3, Frem1, Grip1, Gsdma3, Id3, Inhbb, Kat6b, Klhl20, Krt12, Krt14, Krt4, Lgr4, Limk2, Msx2, Muc5ac, Ncdn, Ndst1, Nfkbiz, Nrtn, Otx1, Pax6,
Pitx2, Pitx3, Plg, Pltp, Ppip5k2, Prlr, Pxdn, Sirt1, Six1, Slc4a11, Snai2, Sod1, Spns2, Thbs1, Trp63, Vsx2, Zeb1
